# NONMMUG043629

Organism: Mus musculus
Source: miEAA, NPInter mature

microRNAs (9):
mmu-miR-135a-5p mmu-miR-135b-5p mmu-miR-149-5p mmu-miR-196a-5p mmu-miR-196b-5p mmu-miR-3064-5p mmu-miR-3085-3p mmu-miR-326-3p mmu-miR-330-5p
